PD243554
Homo sapiens, Probes & Drugs

Targets (4):
- ADRA2C (adrenoceptor alpha 2C): biochemical pActivity 4.64
- PNMT (phenylethanolamine N-methyltransferase): biochemical pActivity 4.16
- ADRA2A (adrenoceptor alpha 2A): biochemical pActivity 4.64
- ADRA2B (adrenoceptor alpha 2B): biochemical pActivity 4.64
